Organism: Pseudomonas aeruginosa PAO1
Source: Gene Ontology annotations
Aspect: molecular function
Evidence codes: IBA biological aspect of ancestor; IEA electronic annotation

Genes annotated directly (3):
- pntAA: enables, IEA
- pntAB: enables, IEA
- pntB: enables, IEA; IBA

GO term: proton-translocating NAD(P)+ transhydrogenase activity
Catalysis of the reaction: H+(in) + NAD+ + NADPH = H+(out) + NADH + NADP+.
Identifier: GO:0008750
Parent terms: is a proton transmembrane transporter activity; is a oxidoreduction-driven active transmembrane transporter activity; is a active monoatomic ion transmembrane transporter activity
